Set: abnormal left lung morphology
Species: Mus musculus (genes given as human orthologs)
Database: Harmonizome dataset MPO Gene-Phenotype Associations
Description: any structural anomaly of the organ of respiration located on the left side of the body (Mammalian Phenotype Ontology, MP_0009569)
Link: http://www.informatics.jax.org/searches/Phat.cgi?id=MP:0009569
Set type: phenotype
Association: gene-phenotype associations from phenotyping studies of knockout mice
Measurement: association by various assays depending on phenotype

Genes (17):
ACVR2B, ATMIN, CFC1, CIROZ, CITED2, DNAH11, FOXJ1, GDF1, GLI3, INVS, MEGF8, NEK8, NODAL, PITX2, PKD1L1, PKD2, ZIC3
